# retinitis pigmentosa 68

Organism: Saccharomyces cerevisiae S288C
Source: Alliance of Genome Resources disease annotations
Evidence codes: IEA electronic annotation

A retinitis pigmentosa that has material basis in mutation in the SLC7A14 gene on chromosome 3q26.

Associated genes (13):
- AGP1 (amino acid transporter AGP1): implicated via orthology, IEA based on SLC7A14 (Hsa)
- AGP2 (Agp2p): implicated via orthology, IEA based on SLC7A14 (Hsa)
- AGP3 (amino acid permease AGP3): implicated via orthology, IEA based on SLC7A14 (Hsa)
- ALP1 (arginine permease ALP1): implicated via orthology, IEA based on SLC7A14 (Hsa)
- BAP2 (branched-chain amino acid permease BAP2): implicated via orthology, IEA based on SLC7A14 (Hsa)
- BAP3 (amino acid transporter BAP3): implicated via orthology, IEA based on SLC7A14 (Hsa)
- CAN1 (arginine permease CAN1): implicated via orthology, IEA based on SLC7A14 (Hsa)
- DIP5 (dicarboxylic amino acid permease): implicated via orthology, IEA based on SLC7A14 (Hsa)
- GAP1 (amino acid permease GAP1): implicated via orthology, IEA based on SLC7A14 (Hsa)
- GNP1 (glutamine permease GNP1): implicated via orthology, IEA based on SLC7A14 (Hsa)
- MMP1 (S-methylmethionine permease MMP1): implicated via orthology, IEA based on SLC7A14 (Hsa)
- PUT4 (proline permease PUT4): implicated via orthology, IEA based on SLC7A14 (Hsa)
- SAM3 (bifunctional polyamine/amino acid permease SAM3): implicated via orthology, IEA based on SLC7A14 (Hsa)

Identifier: DOID:0110374
Synonyms: RP68; SLC7A14-RELATED CONDITION
Parent terms: is a autosomal recessive disease; is a retinitis pigmentosa
